Organism: Danio rerio
Source: FishEnrichr library GO Biological Process GeneRIF
Set type: genes linked to the term through PubMed papers that mention both

Genes (10):
bdnf, chd7, dync1h1, hmgcs1, nrg1, pard3ab, prnpa, rac1a, sox10, znf16l

Set: Schwann cell migration (GO:0036135)
